Organism: Homo sapiens
Source: Harmonizome dataset Sanger Dependency Map Cancer Cell Line Proteomics
Set type: cell line
Association: gene-cell line associations by differential expression of genes across cell lines
Measurement: protein expression by mass spectrometry

Higher abundance (98):
RB1CC1 GADD45GIP1 MRPL33 FOXRED1 NELFB FCF1 RMDN3 PLEKHA6 NDRG3 PDLIM7 PTDSS2 GALNT5 TOE1 ARFGAP1 EMC10 MGME1 TMEM126A TMEM201 APMAP RALY SACK1H MKKS DNMBP TMX4 ANK2
RXRB GRB7 MRPL52 ECE1 NAA35 WAPL RABGEF1 TIMM8A C6orf120 MTFR1L TMOD1 PEF1 TIMM8B ISY1 COX19 TMEM167A RAB33B CDCP1 POFUT1 TGM2 TIMELESS RBBP6 DHX40 GID8 UBE4A
CTSA SP1 C19orf25 PIR RAB5A HM13 PET100 COX8A SRPRB SNAP23 AAR2 UBA6 EHD4 FN1 TGOLN2 AKAP12 ADGRL4 MRPL55 GOSR1 LRRC41 MPPE1 OXA1L BTNL8 ATAD3A HTRA2
SLC16A3 AP4S1 MRPL1 AFG2B RALYL MRPL48 DLGAP5 TBC1D23 ACOT8 ATAD3B LDHAL6B BAZ2A YME1L1 HARS2 EIF6 RAB8B ITCH HMGN2 EPHB2 TPD52L2 OGFOD3 GNB1 RABAC1

Lower abundance (99):
XPOT, SFSWAP, IDI1, NPC1, ISYNA1, STAMBPL1, DCTN5, DCTPP1, FDPS, NDUFB8, ZC3H7B, HAT1, ALG11, NDUFV1, S100A4, VPS52, CUL1, PHF3, LACTB2, NDUFV2, OGFOD1, TRIM24, NDUFS1, ATP1A3, CDON,
POLR3C, DPH5, SIRT6, KDM3B, SMC1B, MED30, RAB3D, ACTR6, PPP4R2, KIF18A, ZFYVE16, ALDH1A1, PHLDA2, NUDT19, CST7, KIF22, UFSP2, PCF11, MAN2A1, MEF2D, USP29, GYS2, COG8, STK3, MCTP1,
EPB41, ARIH2, MIX23, ALAD, MED17, RMI2, CTAG2, SARM1, NDUFS4, CD74, XRN1, ADAR, CENPH, C1orf174, RFC5, NDUFA6, NDUFS6, KLC4, NDUFA12, NXN, ACACA, LAMB2, DYNLL2, MAPRE2, TSHZ2,
DLD, ZMYM3, UBAC1, FDFT1, ZNF687, HDDC2, FKBP15, CHAF1A, PKP3, TCHHL1, MGAT5, SNX8, CDC26, BPHL, NUP210, COMTD1, POGZ, RHOD, TTLL12, ANXA10, CLDN12, COG1, KIF20A, CWF19L2

Set: B-CPAP
cell line derived from Thyroid Gland Carcinoma Tumour (Cell Model Passports, SIDM00992)
Link: https://cellmodelpassports.sanger.ac.uk/passports/SIDM00992
